Organism: Homo sapiens
Source: miEAA, miRTarBase mature

microRNAs (3):
hsa-miR-26b-5p hsa-miR-335-5p hsa-miR-34a-5p

microRNA set: SLC6A16
